Organism: Homo sapiens
Source: GeneSigDB
Tissue: Breast
Study organism: Human
Platform: affy_U133A
Source paper: PMID 17894856, SuppList21

Genes (254):
MRPL24, NFIB, RALA, HLA-F, BIRC5, KRAS, TMED1, RAB2A, SGK3, RAB3A, FBXO7, SNORD38A, ARPC2, MAP3K5, CSE1L, TNPO1, RPL24, RIMS2, DUSP4, RABIF, HLA-DRB4, CORO1A, AZGP1, CCL2, PSMB8,
SNU13, HLA-DQA2, NSD2, NOL3, EIF3D, MBP, GBP2, RPS6KC1, RPL14, DAP3, HLA-B, ACTR3, KIF2C, UBE2V2, HLA-DRA, CCNB1, CCNA2, MAD2L1, FADD, CCT2, RPL18, CDK1, JTB, NUAK2, CR2,
SRPK1, SMC1A, JAG2, RPS19, C3, ACSS3, RPL11, FEN1, BUB1B, IGHGP, ARHGEF6, AL353715.1, JCHAIN, GMFB, NAP1L1, ESPL1, HTATIP2, PTTG1, IL6ST, PFKFB3, EIF4B, NRAS, SECISBP2L, HDHD3, ELMO1,
BUB1, CXCL12, CUL4B, SCLY, EIF3J, PSMA6, FCER1A, TAPBPL, FAS, APPBP2, CKS2, CLTC, ATP9A, RPL4, RAD51AP1, FYN, IL17A, HLA-DRB1, CCNT2, ATG9A, HFE, KPNA6, PABPC4, STAT3, CYCS,
CXCL1, HLA-DMA, GALNS, RP11-473I1.1, KPNA2, RPL29, CDC20, GFPT1, PRKD2, TTK, EIF3G, BIRC3, UBE2I, FANCL, IFITM1, HLA-DQB1, CCNB2, USO1, RPS6, ARF4, CD74, PPP1CC, RPL5, NEK7, TCL1B,
PRKCH, RPL18A, TSPAN3, RPS16, TNFRSF11B, STAT5A, NEK2, PHLDA2, PSMA2, VPS45, E2F1, ERP29, CCNF, RPS6KB1, SIAH1, RAD54L, PSMB4, HLA-E, C7, CCL19, LST1, PAFAH1B1, PRC1, PDCD4, KDELR3,
MKI67, KLRB1, BRCA1, RBBP6, IL27RA, SNORA64, DOCK1, GSTP1, TGFBR2, ACACB, MTA1, CXCR2, LYN, STAM, DNASE2, YWHAQ, RPL10A, HLA-DPA1, HMMR, AGO2, USP32, IL2RG, ARHGDIB, POLQ, STRN3,
RRM2, CENPF, NSF, RPS9, RPS5, NCAPG, HCK, CXCL3, FN1, FXR1, NFKB1, KDELR2, COPA, LPGAT1, RFC3, CCR2, GZMB, PIAS3, SNX4, CKS1B, PDHX, ECI2, IFITM3, TXNL1, HLA-C,
CHUK, SULF1, APLP1, STX3, ORC6, EDAR, CXCR4, CD1E, MRPL9, ATP2C1, GINS2, INSIG1, CCR6, TNFRSF17, NEIL3, FBXW4, CCR7, IKBKG, ADGRG1, RAB8A, RDH11, TGFB2, AURKA, PSAT1, XXBAC-BPG246D15.9,
DDX41, RAB22A, NFYC, MELK, IGF1, AP2A2, LATS1, SH2D1A, FGF9, HLA-DPB1, KIF20A, SMC4, LTBR, RECQL4, RFC5, CXCL5, RPL35A, CENPE, RAB33B, PTPRC, RPL22, JAK2, HLA-G, SNORD83A, SNORA69,
ARF6, PRKCB, GNLY, RCC1

Signature: Breast_Yu07_400genes
Additional file 2: Significant genes in the top 20 prognostic pathways for ER-positive tumors Association of the expression of individual genes with distant metastasis-free survival (DMFS) time for selected over-represented pathways in ER-positive tumors was studied with the Geneplot function in the Global Test program [1  2]. The contribution (?I
